Organism: Mus musculus
Source: Gene Ontology annotations
Aspect: biological process
Evidence codes: IEA electronic annotation; ISO sequence orthology

Genes annotated directly (1):
- Gstt1 (glutathione S-transferase, theta 1): involved in, ISO; IEA

GO term: dichloromethane metabolic process
The chemical reactions and pathways involving dichloromethane, a dichlorinated derivative of methane. It is a colorless organic liquid with a sweet, chloroform-like odor, often used as a paint remover.
Identifier: GO:0018900
Synonyms: dichloromethane metabolism
Parent terms: is a halogenated hydrocarbon metabolic process
